Organism: Homo sapiens
Source: miEAA, GO Annotations indirect mature

microRNAs (26):
hsa-miR-6086, hsa-miR-6715b-3p, hsa-miR-3612, hsa-miR-377-5p, hsa-miR-6511a-5p, hsa-miR-4257, hsa-miR-455-3p, hsa-miR-7855-5p, hsa-miR-4537, hsa-miR-515-5p, hsa-miR-650, hsa-miR-6499-3p, hsa-miR-19b-3p, hsa-miR-2467-3p, hsa-miR-1827, hsa-miR-106b-5p, hsa-miR-4252, hsa-miR-6516-5p, hsa-miR-129-5p, hsa-miR-6789-3p, hsa-miR-888-5p, hsa-miR-1910-3p, hsa-miR-652-3p, hsa-miR-371a-5p, hsa-miR-6715a-3p,
hsa-miR-1247-3p

microRNA set: cell differentiation involved in embryonic placenta development (GO:0060706)
